Organism: Homo sapiens
Source: miEAA, NPInter precursor

microRNAs (1):
- hsa-mir-320a

microRNA set: CDKN2A
